Regulatory chondrocyte, Meniscus
Homo sapiens, CellMarker 2.0

Papers: Single-cell RNA-seq analysis identifies meniscus progenitors and reveals the progression of meniscus degeneration. Annals of the rheumatic diseases 2019 (PMID 31871141)
Tissue: Meniscus
Condition: normal

Marker genes (2):
- BMP2 (bone morphogenetic protein 2): experiment (PMID 31871141)
- FOSL1 (FOS like 1, AP-1 transcription factor subunit): experiment (PMID 31871141)
